Organism: Homo sapiens
Source: Harmonizome dataset NURSA Protein-Protein Interactions
Set type: interacting protein
Association: protein-protein associations by co-occurrence of proteins in complexes recovered using IP-MS
Measurement: protein complex by immuno-precipitation followed by mass spectrometry

Genes (5):
INF2, ACLY, MEF2A, ANLN, ACTA2

Gene set: SRA1
steroid receptor RNA activator 1. Both long non-coding and protein-coding RNAs are transcribed from this gene, and they represent alternatively spliced transcript variants. This gene was initially defined as a non-coding RNA, which is a coactivator for several nuclear receptors (NRs) and is associated with breast cancer. It has now been found that this gene is involved in the regulation of many NR and non-NR activities, including metabolism, adipogenesis and chromatin organization. The long non-coding RNA transcripts interact with a variety of proteins, including the protein encoded by this gene. The encoded protein acts as a transcriptional repressor by binding to the non-coding RNA. [provided by RefSeq, Mar 2012] (NCBI Entrez Gene Database, 10011)
Link: http://www.ncbi.nlm.nih.gov/gene/10011
